GO term: histone deacetylase activity
Species: Nakaseomyces glabratus CBS 138
Database: Gene Ontology annotations
Description: Removal of an acetyl group from a lysine residue in a histone.
Identifier: GO:0004407
Synonyms: histone deacetylase activity (NAD-independent)
Parent terms: is a protein lysine deacetylase activity; is a histone modifying activity
Child terms with annotated genes: histone deacetylase activity, NAD-dependent (1); histone H3K deacetylase activity (3); histone H4K deacetylase activity (2); histone deacetylase activity, hydrolytic mechanism (3)
Aspect: molecular function
Evidence codes: IDA direct assay; IEA electronic annotation

Genes annotated directly (4):
- SIR2 (SIR2): enables, IDA PMID:19451228
- RPD3 (histone deacetylase RPD3): enables, IEA
- HOS2 (histone deacetylase HOS2): enables, IEA
- HST1 (HST1): enables, IDA PMID:19451228; IEA

Further genes annotated to more specific terms (1):
HDA1
